# Toll-like receptor 2-Toll-like receptor 6 protein complex

Organism: Sus scrofa
Source: Gene Ontology annotations
Aspect: cellular component
Evidence codes: IBA biological aspect of ancestor; IEA electronic annotation

A heterodimeric protein complex containing Toll-like receptor 2 (TLR2) and Toll-like receptor 6 (TLR6).

Genes annotated directly (2):
- TLR6 (toll like receptor 6): part of, IBA; IEA
- TLR2 (toll like receptor 2): part of, IEA

Identifier: GO:0035355
Synonyms: TLR2-TLR6 protein complex; TLR2:TLR6 heterodimer; TLR6:TLR2 complex; toll-like receptor TLR6:TLR2 heterodimeric complex
Parent terms: is a plasma membrane signaling receptor complex
